# somatostatin signaling pathway

Organism: Danio rerio
Source: Gene Ontology annotations
Aspect: biological process
Evidence codes: IEA electronic annotation

A G protein-coupled receptor signaling pathway initiated by somatostatin binding to a somatostatin receptor (SSTR), and ending with the regulation of a downstream cellular process, e.g. transcription.

Genes annotated directly: involved in, IEA (7):
sstr1a sstr1b sstr2a sstr2b sstr3a sstr3b sstr5

Identifier: GO:0038170
Synonyms: somatostatin signalling pathway; somatostatin-activated somatostatin receptor signaling pathway; somatostatin-mediated signaling pathway; somatotrophin release inhibiting factor signaling pathway; SRIF signaling pathway; SST signaling pathway
Parent terms: is a hormone-mediated signaling pathway; is a somatostatin receptor signaling pathway
